male genitalia
Drosophila melanogaster, FlyBase phenotype annotations (phenotypic class, or the anatomical structure affected)

Set of internal and external structures originating from segments 8-9, that makes up the genital apparatus (Rice et al., 2019). It develops from the male genital disc (Rice et al., 2019).

Identifier: FBbt:00004828
Parent terms: is a genitalia; is a male-specific anatomical entity; part of male terminalia
Child terms with annotated genes: epandrium (12); phallic sclerite (16)

Genes whose perturbation gives this phenotype (46):
- ab (abrupt): ab<1> PMID:7498790; ab<2> PMID:28305413
- Abd-B (Abdominal B): Abd-B<iab9-tuh-3> PMID:16453854; Abd-B<iab9-tuh-3> PMID:8555109; Abd-B<S8> PMID:28305557; 13 more
- ano (anomogenitals): ano<1>
- br (broad): br<2Bc-2> PMID:16204218; br<rbp-1> PMID:16204218
- Btk (Bruton tyrosine kinase): Btk<EX1-52> PMID:10330180; Btk<fic-P> PMID:10330180
- ca (claret): ca<89300-1>
- cic (capicua): cic<4> (adult stage) PMID:28278156
- CTCF (CTCF): CTCF<GE24185> PMID:17805343; CTCF<E5.5> PMID:17805343; CTCF<P35.2> PMID:17805343; 2 more
- ctt (contorted): ctt<1>
- dally (division abnormally delayed): dally<gem> (absent) PMID:36897575; dally<ΔGAG> PMID:38072044
- Debcl (Death executioner Bcl-2): Debcl<KO-unspecified> PMID:19088092
- dpp (decapentaplegic): dpp<d50> PMID:2120113; dpp<d28> PMID:2120113; dpp<d6> PMID:9799432; 9 more
- Drice (Death related ICE-like caspase): Drice<Δ1> PMID:16887831
- dsx (doublesex): dsx<1> PMID:10430590; dsx<F.Hsp83> (heat sensitive) PMID:10430590; dsx<11> (somatic clone) PMID:11245569
- E(z) (Enhancer of zeste): E(z)<Trm> (ventral) PMID:11729158
- en (engrailed): en<59> (cell non-autonomous, somatic clone) PMID:6152896; en<57> (somatic clone) PMID:6152896; en<αTub84B.PZ> PMID:9799432
- exd (extradenticle): exd<EM5> PMID:8582279; exd<1> PMID:8582279; exd<1> (somatic clone) PMID:8582279
- Fas2 (Fasciclin 2): Fas2<spinR5> PMID:12702654; Fas2<e86> PMID:12702654; Fas2<spin> PMID:12702654; 1 more
- ge (genitalless): ge<1>
- hh (hedgehog): hh<AC> (somatic clone) PMID:9799432; hh<4> PMID:9799432; hh<αTub84B.PB> PMID:9799432; 1 more
- ix (intersex): ix<3> PMID:7789766; ix<2> PMID:7789766; ix<1> PMID:7789766
- ken (ken and barbie): ken<1> PMID:14518006; ken<ok> PMID:14518006
- l(3)84Db (lethal (3) 84Db): l(3)84Db<1> PMID:17249041
- l(4)102CDj (lethal (4) 102CDj): l(4)102CDj<1>; l(4)102CDj<2>
- M(3)80 (Minute (3) 80): M(3)80<1> (heat sensitive) PMID:6795082
- Met (Methoprene-tolerant): Met<UAS.cBa> PMID:18252248; Met<+tSt-H.hs> PMID:18252248
- Moe (Moesin): Moe<NES> PMID:33606336
- Myo31DF (Myosin 31DF): Myo31DF<K2> PMID:25659376; Myo31DF<K2> PMID:16598259; Myo31DF<K2> PMID:22491943; 2 more
- mys (myospheroid): mys<b69> PMID:20152825; mys<b47> PMID:20152825; mys<b13> PMID:20152825
- PDZ-GEF (PDZ domain-containing guanine nucleotide exchange factor): PDZ-GEF<Δ12> PMID:16818452; PDZ-GEF<Δ8> PMID:16818452; PDZ-GEF<Δ1> PMID:16818452; 4 more
- rn (rotund): rn<89386>; rn<921503>; rn<920017>; 2 more
- rp (rotated penis): rp<1>
- RpL15 (Ribosomal protein L15): RpL15<unspecified> PMID:11293800
- RpS3 (Ribosomal protein S3): RpS3<prv9> PMID:9539436
- rub (rubroad): rub<1>
- Sam-S (S-adenosylmethionine Synthetase): Sams<M6> (germline clone) PMID:9613611; Sams<M6> PMID:9613611
- sdk (sidekick): sdk<MB05054> PMID:31353316
- Sxl (Sex lethal): Sxl<N.Hsp83.lacZ> PMID:10357929
- tkd (thickoid): tkd<1>
- tra (transformer): tra<hs.PM> PMID:1907583
- tra2 (transformer 2): tra2<ts1> (ectopic, heat sensitive) PMID:11245569
- trx (trithorax): trx<Z16> PMID:10224264; trx<JY21> PMID:10224264
- tw (twisted): tw<3>; tw<2>
- Uvrag (UV-resistance associated gene): Uvrag<KG04163> PMID:21729695
- wg (wingless): wg<Act5C.PS> PMID:9799432
- wtw (water wings): wtw<1>; wtw<clf>

Further genes annotated to more specific terms (9):
bi, chico, cos, Pka-C1, Poxn, sim, smo, sx, thvd
